# Eccrine Poroma

Organism: Homo sapiens
Source: DisGeNET, all sources
Class: Neoplastic Process

Score below 0.1, mostly text-mined (11):
- TP53 (tumor protein p53)
- APC (APC regulator of Wnt signaling pathway)
- CDKN2A (cyclin dependent kinase inhibitor 2A)
- EGFR (epidermal growth factor receptor)
- HRAS (HRas proto-oncogene, GTPase)
- PCNA (proliferating cell nuclear antigen)
- YAP1 (Yes1 associated transcriptional regulator)
- WWTR1 (WW domain containing transcription regulator 1)
- MAML2 (mastermind like transcriptional coactivator 2)
- NUTM1 (NUT midline carcinoma family member 1)
- H3P10 (H3 histone pseudogene 10)

UMLS: C1533161
